Organism: Homo sapiens
Source: Enrichr library GO Biological Process 2026
Set type: genes annotated to a Gene Ontology biological process
Resource: http://www.geneontology.org/

Genes (9):
ZBTB7B, GPR65, TNFSF4, KLHL25, HLA-DRB1, NCKAP1L, FOXP3, SOCS1, HLA-DRA

Set: Positive Regulation of CD4-positive, Alpha-Beta T Cell Differentiation (GO:0043372)
